Gene list: UMC-11
Species: Homo sapiens
Database: Harmonizome dataset GDSC Cell Line Gene Expression Profiles
Description: disease: carcinoid (Cell Line Ontology, CLO_0009483)
Set type: cell line
Association: gene-cell line associations by differential expression of gene across cell lines
Measurement: gene expression by microarray

High expression (558):
CRCP, GSTA1, CPLX2, AKR7A3, RNASEL, SOAT1, CISD1, KIAA0087, SYT13, KCNH1, THPO, DRP2, PLEKHA5, CLEC10A, ABCB6, TALDO1, COXFA4, NEFH, CDK5R2, TIGD6, LAMC3, ARHGEF26, MTX2, RFX2, HTR7,
ETNPPL, FGF23, PPFIBP1, AKR1B10, PDE11A, CFHR5, GCG, GSTA3, ERGIC2, NSF, ATP6V0B, ATP5MC3, TRPC4, ITPR2, GP2, YIPF3, TMEM92, CBR1, TNP1, NPC1L1, MRPS35, CYP4F3, FAM120C, MBL1P, SPAG8,
LRP6, SLCO1B1, JPH3, LOC400655, CDK5RAP2, TMEM80, PPP1R2C, CALCA, ZNF701, CALCRL, ZBTB7B, CHRM2, VAMP2, NRAP, CCAR2, OR51E2, DEFA5, ARFIP2, STRAP, ARVCF, MGST3, MAPRE3, GRIK1, ETNK1, MAFG,
CDK5RAP1, TYW1, PTPRN, EFR3B, TXNRD1, H2BC15, IMPG1, H2AC15, MAP1A, APOC4, ASB8, GJA3, IFT140, RAB3B, KIAA0232, TTTY1, HHAT, PIK3C2G, PLA2G12A, ESPL1, AKR1C4, CHRNA4, DERA, PROC, ACTR6,
KRAS, NXPE4, HIP1R, GMDS, LGI2, SERPINI1, HMGB3P1, TRPC5, HECW1, RAB3IL1, KLK12, SHTN1, SLC12A7, NECAB2, APOF, EPHX1, LRTOMT, TSKS, GRIN1, CCNJL, DDC, TMEM14A, GOLM1, TMEM176A, NACA2,
TCL6, UTY, TPH1, CCDC33, WNT1, HTATIP2, CA5A, ADAM5, GPX2, SYT12, MBTD1, ABCC10, CACNA1D, GOLGA2, IFT70A, HTR1B, OSBP2, TRIM68, TBC1D22B, NT5DC3, RFPL1, SOCS7, ZNF440, ARHGEF15, GRM8,
PCDHGA11, PSORS1C2, C2CD5, CHRNE, EPB41, SLC26A1, ASCL1, SI, GABRR2, OSGIN1, PYY2, RPS6KA6, KCNA5, AGXT, NAG18, SZT2, LILRA1, OPA3, CMAS, SLC17A2, CYP4F2, FBXW4P1, SCN2B, HAO2, UNC13B,
VDAC3, NT5C, PSMD13, PRDM5, ABHD2, HPD, PGM5, AACS, SCN8A, CYSLTR1, NEU3, CYP2D6, CEACAM5, ASCL3, ACE, HOXC8, ADARB2, RAB11A, ENPP3, PRSS50, IFNA14, RIT1, TBCC, CADM4, SOX5,
MANSC1, CHRNB2, LATS1, EGR4, SCIN, GJC2, FMO1, ALDOB, PCDHB17P, CACNA1H, CPE, PRDM12, PPP6R1, GTF3C5, ALOX12P2, RFPL2, CNGB3, HPSE2, BAZ2B, DSPP, LMAN1L, ABLIM2, PIGR, CEACAM3, C4BPA,
COX17, PEX5L, LENEP, CA8, POU1F1, MUC13, PKD2L2, GNMT, TAB1, KRTAP5-9, FBXO40, SETD4, ZNF407, TMEM176B, KIAA0509, VWA5A, FLJ11292, FECH, OTOF, USH2A, DUSP13B, IGFBP5, ADGRB1, CABYR, CALCB,
CRP, LRRN2, GFRA4, POU6F2, CFHR4, FCER1A, ZNF471, TRDN, FOXI1, COMP, CELF3, MEFV, MYH4, MCF2L, SLC38A3, TTC17, RAB40A, KCNH6, DNAH3, CYP4F11, AMBP, PCDHGA1, KMT2D, MYOG, RNF126P1,
FOXL1, PHF24, SCGN, SPATS2, SLC4A1, B3GALT2, BEST2, CDON, HCFC2, KITLG, MARCHF6, NSD3, NMUR1, CAPN9, CHRD, PPP3CA, NEUROG1, SLCO2B1, RAD1, DCSTAMP, CALR, CSHL1, IFNA8, ADAM21, RPH3AL,
GADD45G, HSP90B1, ABHD8, VIL1, UQCR11, ALDOAP2, TRPC7, ATP5MC1, SLCO3A1, BMPR1B, GRIK3, CYP2R1, HAMP, GSTM3, BAZ2A, GPR37L1, SNTG1, PREX2, XYLB, SLC6A6, PDE6C, MMP26, INSM1, SLC22A7, KSR1,
NAV1, ALDH9A1, ARHGEF10L, LUZP2, ABCC2, ANO2, FGF20, CES1, SLC2A2, MCF2, TUBA4A, PADI4, KLC2, MATN1, KCNH2, KLK11, CPB1, HMGB3, AP3D1, DPY19L1P1, ALOX15B, NPPC, SUCLG1, IL21, PAH,
SH3GL2, GCLC, LGALS14, PRMT8, CDH7, SCG2, TMEM143, NPAS1, RFPL1S, NTHL1, AKR1A1, PDE12, CAMK1D, CRHR2, SLC6A11, CEACAM8, PRKACG, UBE2O, LDHB, MAP2K6, AGO1, MAPK8IP2, KNG1, CIB2, GOLGA2P5,
CXCR2, KLHDC3, ZNF208, KIF1A, ABCA5, GRM1, TBL1Y, HPR, TENT5A, TLL1, PCDHA5, REC8, EEIG1, STYK1, HESX1, ATP6V0A1, SNTG2, MC3R, CLSTN3, NDST4, GPR85, RHBDL1, RAPGEF4, OGDHL, TMED2,
RAG2, BMP15, GUCA2B, FOXA2, NDUFS1, MXD1, KCNC1, ATP8B1, ACSL6, SMAD5, TFF3, E2F2, CRYBA2, S100G, CYP3A4, ZNF749, BICRAL, P2RY6, SLC12A8, FASTK, LOC440792, GDNF, OR10H1, GALR1, ELOA2,
MGC2889, ASNSD1, RGS16, EXOSC1, NEURL1, STXBP5L, HSPA1B, CNPY3, CACNB3, CPS1-IT1, DGKG, DMP1, HRH2, DRD3, TPSG1, NNAT, RARB, CXCR3, CA4, S1PR2, SNTA1, GEMIN8, DPP6, KIAA1654, DNAI2,
CXCL13, FOXJ1, GPR157, VWF, ADAM2, LTB4R2, OR1A2, HTN1, GRM4, LRP2BP, EIF4E2, ADRA1D, HSPB6, SERPINI2, PAFAH1B2, APOA4, NR0B2, PNMT, NUDT7, GABARAPL3, COX6C, MOBP, AGPAT3, AQP5, SLCO1A2,
TGM3, NEFM, WNT2, ASL, KCNJ9, RAI2, NUDT3, OS9, HSPA1A, PGD, BRINP3, TULP1, DKKL1, TBX5, CHGB, MNX1, OPRM1, CYP2C18, CHRND, SAFB2, ALPK1, NOS3, INS, SERHL, TLR8,
TPSD1, ASIC2, MYO19, ATL2, RPRM, CACNG2, SLC8A1, FASTKD1, PRDM16, ADRA1A, RAP1GAP, MSI1, RECQL, NECTIN1, AKR1C1, CHGA, PRDX1, HCG9, MAST2, GAA, MS4A2, GUCY2C, PCDH11Y, NOC2L, HYOU1,
CCDC70, H3C2, ITGA9, TPD52, TRPC2, NPR2, DNAH2, GCLM, HNF1A, IPO8, ZWINT, DLEC1, ATP5F1B, MRAS, AKR1C2, KCND3, CKM, BMP6, MATN4, G6PC1, TACR2, GGTLC1, AHSG, KISS1, EYA3,
COL21A1, TRA2A, ZSCAN2, G6PC2, RET, DDX47, ONECUT2, SLC1A7

Low expression (196):
CLTA, RP2, ACTR5, CHSY1, FRYL, PPT1, AKAP10, QTMAN, IFNGR1, UBA2, PSMG2, CLK4, METTL4, RPL13A, KLHL18, NVL, SMCHD1, TMSB10, GSDMB, USP46, PFDN1, PTCD2, INPP5A, MMD, MAT2B,
ADPGK, GNAS, NPC2, TRNAU1AP, SEH1L, ASF1A, CRBN, INSIG2, RAB29, COQ7, RPL9, PRKX, TTC4, CDCA4, PDS5A, CDK19, GM2A, KIAA0753, RPL18, ZNF473, TAF12, PTPN9, RPL29, NXN, NHEJ1,
MEX3D, PCBP4, SLC10A3, MPI, TADA2A, UBXN8, ZNF16, HDDC2, DTX4, OGT, AIP, PPP3R1, SYNCRIP, CENPC, AQR, SACM1L, PURA, QARS, PARP16, RAB23, CDK17, TTC19, ZNF75D, PALS1, RGS10,
LSM14A, ANKRD27, ARL6IP5, GUF1, NPC1, COMT, RAB22A, STAM2, PDCD5, TOR1A, SEC23A, LPAR6, TPD52L2, DOK2, SENP2, CNOT6, GPN1, THOC1, TMED5, PLXNA3, SLC2A4RG, EPHB2, H4C8, ASIC1, RFC1,
TRIM52, HLA-DMA, CEP83, DDX50, OGA, ICE2, EIF4H, POFUT1, ETF1, USP47, MPST, FZD3, SIRT1, ADA, ZNF146, MOSPD2, SLC35A1, FYCO1, RHOA, FNBP4, STK38, ZNF84, IFT52, RPL4, RWDD1,
PPP4R1, NAGPA, DPP8, TPST2, UNC50, ENDOD1, MT1F, CUL4A, ADSS2, SETX, CAB39, SCAPER, MST1L, MAP2K4, CLIC4, RACK1, PTPN4, PORCN, TNFAIP8, TBL2, PTPN2, TEX10, TSPAN9, RWDD3, CUL5,
MEIS2, LAP3, ATXN7, OSTM1, RCN2, MEF2A, DRAM1, PALB2, RBM22, GSTCD, POLM, CEP192, HK2, MTO1, CSTF2, H6PD, GRHPR, DLX4, MCC, TRIM44, SHQ1, DDX31, RIMS3, KDSR, DHX38,
TPM4, THUMPD2, ACTR8, OXTR, GALNT10, TESK2, ZNF74, TAF1, TMEM165, TRIM23, CIDEC, DALRD3, ANXA6, GDE1, MYO5A, RUVBL2, SEMA4F, MRPS6, ACBD4, ZNF654, RCOR1
